Organism: Homo sapiens
Source: Harmonizome dataset DISEASES Text-mining Gene-Disease Association Evidence Scores
Set type: disease
Association: gene-disease associations from automated text-mining of biomedical literature
Measurement: association by text-mining

Genes (1112):
ERBB2, ESR1, PGR, BRCA1, TP53, PIP, BRCA2, EGFR, CDH1, KRT5, CALCA, ALPG, ALPP, ALPL, KRT7, MUC1, KRT14, CTSD, CCND1, MX1, GABARAP, NMU, MUC21, SQSTM1, AR,
KRT8, GPR176, PCNA, VCP, KRT20, ESR2, AKT1, MFGE8, CD44, ERBB3, MUC2, MMP11, EIF3A, HRAS, MIER1, MMP2, CHEK2, PDPN, VEGFA, MMP9, BAX, FN1, SMUG1, ATM, PLAU,
BGLAP, LALBA, TGFB1, MMP14, PTEN, ACP3, MIB1, CD24, HBA1, CDKN2A, SULT1E1, VEGFC, HBA2, BRMS1, PRLR, BRMS1L, CD34, BIRC5, TYMP, SCN10A, CTNND1, CDKN1A, HPSE, ERBB4, CASP3,
MUC5B, ABCB1, SHC2, MMP17, MKI67, TPD52L1, SCGB2A2, SRC, SVEP1, BCL2, HSD17B1, TNFRSF11B, CYP1A1, STS, TOP2A, RASSF1, PTH, RAD51, CD86, TPD52, TGDS, FHIT, MUC4, CYP1B1, IL2,
PTGS2, CTNNB1, EMSY, SYP, KLK3, FBXO10, GSTA4, MUC6, GSTA3, GSTA2, SFN, HSD17B1P1, GSTA1, PIK3CA, TIMP1, TIMP2, TNC, KRAS, CD4, FGF2, KRT19, F8, CXCL12, CDX2, TNF,
PTHLH, TRIM44, CHGA, CSN1S1, MDM2, HIF1A, MET, TNFRSF11A, ARTN, TFF1, ALB, PPP3R1, PARP1, GSTP1, IGF1, KDR, TYMS, PNMA2, PLG, NRAS, SRP72, SLC2A1, PRL, CDH2, LONP1,
SDC1, SST, TOP1, CLDN3, CD6, AMPH, RB1, NME1, ENO2, FLT1, CA9, CCNB1, WWOX, CXCR4, CTSC, NBR2, BPHL, JUN, LOX, FASN, S100A4, NTRK3, CD68, ARL17B, STAT5A,
ALDH3A1, AZGP1, MYC, INS, CLDN7, PXN, AREG, ANXA5, HGF, IGF1R, LGALS3, MMP1, CDKN1B, ITGA2, LYZ, MMP13, BARD1, LGALS7, SLC16A4, ANKRD11, GATA3, MAL2, TAP1, EBAG9, TIMP3,
PTK6, ADAM28, EPCAM, NKX2-1, SLC16A3, SMAD4, FOS, STAT3, CLDN4, SPMIP6, AHR, MCRIP2, SPDEF, RARB, IL6, VDR, MRM1, DNAPTP3, FSCN1, PPIG, MRPL40, NBL1, ZHX2, CEP55, EIF4E,
CTSB, CITED4, TBX1, MSN, ERI3, RPL41, YBX1, CTCF, FGFR2, CDH7, SYK, CTSS, S100A7, PCCA, EZR, CISH, CST6, ETV6, SPP1, SOD2, GNL2, NME2, CNNM3, SPARC, MTOR,
SEBOX, MCM7, FGF3, GPX1, CLDN6, MLH1, THBS1, HDAC1, FOXP3, SERPINB1, WT1, BCAS1, PALB2, TPD52L2, PRSS3, GPI, CDK4, CDK2, MIR21, IDH2, RHOBTB2, S100P, CYP4Z1, NQO1, CST9,
ZBTB3, CSK, PTX4, TNFSF10, TNFSF11, IGF2, ODC1, HLA-B, ACTB, MSH2, ADK, PLXNA3, GPX4, PLAUR, FGF1, GSTM1, IBSP, ATAD2B, ECI1, NHERF1, GNRH1, XRCC1, IGHG3, TSPO, TFRC,
FOXA1, FAP, CTDSPL, GPX5, CSF2, NR3C1, RPSA, GRP, LGALS7B, MTPAP, HK1, ACTG1, CTSO, HIC1, TATDN1, TSPAN5, KITLG, MTG1, MYH11, CLDN17, HPD, SULF2, RUNDC3B, IGFBP3, ESRRA,
BSG, RDX, C19orf48P, FGF4, IFNA1, AKR1C3, XRCC3, MMP3, CAT, TFAP2A, MTA1, TECPR1, CABS1, CSTA, CASP7, ZNF135, GSTT4, GSTT1, ADAM9, TF, UQCRC2, TIPARP, FDPS, XRCC2, CCNB2,
F2, DVL1, COL18A1, ABCG2, CASP8, FGF8, TGFBR2, SMIM19, CALB2, FAM50A, AURKA, HEPACAM, PTTG1, ADAMTS1, DNMT3B, CDK10, CSF3, SNAI1, CASP9, CDK1, PIP5KL1, PROM1, MMP7, PRKAR1A, CORO2A,
MLANA, EMP1, SYNE1, MIER3, NME1-NME2, BMI1, CCND2, ANAPC13, HSD17B12, ENO1, S100A6, SLC2A13, JUP, EZH2, CLDN1, ERLEC1, B4GALT4, PIP5K1C, ALCAM, ADAMTS15, CDH19, GSR, HADHA, PTPN9, POR,
LOXL4, CHTF8, TRPC6, TRAF4, UPP1, CTSK, ID4, HSD17B2, CELF3, RSF1, MCM2, SLC25A33, SULF1, BCL2L1, PLEKHF2, TAF8, ADAMTS16, ZNF703, ZFP37, PIP5K1A, ANXA1, HSF1, TICAM2, CINP, ETV4,
ADAM23, NUSAP1, NPLOC4, TERT, PRR15, DCN, ENG, MAP3K1, IGHV3-30, GART, DDIAS, FBXO39, DEPDC1, FGFR1, MGAT5, CTTN, ERLIN2, VASH1, FBLN1, GPM6B, TEX2, SKI, GP5, TBL3, H4C3,
H4C2, H4C1, H4C6, H4C5, H4C4, H4C12, H4C11, H4C9, H4C8, MSLN, WNT5A, H4C15, POMC, NTN4, FTL, H4C14, ETS1, NFATC3, HBEGF, PROX1, H4C13, H4C16, CGB7, CDC25A, DHFR,
FRYL, SNX24, CGB5, DNMT1, PPP1R2, SCGB1D1, S100A8, KRT18, GGTLC2, B2M, FSCN3, ABCC11, TMEM259, ARSH, PLP2, B3GAT1, BLTP2, EIF4EBP1, UBXN6, MLNR, UTP6, PRDM14, FBXO5, CEACAM6, FTH1,
ELK3, ATP5PO, NCAM1, ID1, CAV1, DNAH8, PLEKHB1, COL1A2, SFRP1, CGB3, ELF5, CGB8, BPNT2, XIAP, SCGB1D2, EDNRB, PRB3, CSN2, HLA-A, CHMP2A, ALK, CDCA7, FSCN2, FUT4, FOSL1,
CD276, PPP2R5A, SARS1, NRARP, KIAA1671, PTK2, CFD, CCL13, NUDT2, SHCBP1, ASXL1, SELE, COPS5, MDH1, STK11, SLC5A5, ADPRH, EMP3, AKR1B1, TOMM5, CCL5, PDCL2, MCAM, ACKR5, GALNT8,
KPNA2, GP6, BECN1, FICD, MAP1LC3B, CCDC88A, S100A2, LASP1, RHOXF1, ATR, UHRF1, GAPDH, PAGE4, CDH20, MAP3K7CL, ARL11, PGM3, ADAM15, GADD45A, HERC4, SKP2, VWF, IL1B, HSPB1, PAK1,
ITGAM, ASAP3, GPER1, PRKCI, ITGB3, MT1F, NOTCH1, NUS1, SHBG, THRA, GPRASP1, RNF17, IRF1, CTCFL, CIITA, CTSL, TRIM25, FBXO17, HMGA1, PHLDA3, IDH1, TTC4, PKN1, ZNF224, C1QBP,
NEK2, PAX8, NDRG1, MUC7, PABPC1, NCOR1, ACVR1C, UVRAG, PTER, TRARG1, PTGER4, DEGS2, CSF1R, IGFBP5, STAT5B, SCGB3A1, LIN28B, GTF2B, TEKT1, PTPA, DNTT, RARS1, SYTL5, RIOK3, CCDC62,
SPTLC3, FPGS, NUPR1, CBX7, EXTL1, CSPP1, HOXB9, CDH13, TRPM7, SERPINE1, LRP5, DNAJC12, PIP5K1B, ZNF365, PRKDC, MNX1, CENPF, UNC45A, CYP1A2, HMMR, BCAR1, CD151, MAPK14, DNAJC2, TRPV6,
ADGRF5, GLB1, SEPHS2, ING1, AP2B1, PMS2, HUNK, UTP20, CRYAB, MDH2, BBS9, LYVE1, MRC2, NSA2, HECW1, KHDRBS3, TFAP2C, DPYD, ADAM12, CEACAM1, S100A1, CSH1, LTF, SP3, RRP1B,
NME4, NME3, VCL, CCNE1, G6PD, PABPC4, CALR, MECR, BTG1, LAMP3, ITGA9, THY1, TFCP2L1, PPP2CA, GH1, RHOB, PAX2, SATB1, ASB9, CCL2, LZTS1, CXCL8, RAC2, PHB2, DNAJB6,
BUB1B, IQGAP1, UPRT, PLK1, CLDN2, EPS8, ACSM1, HNRNPL, KLK5, APOD, CSH2, DACH1, HIVEP3, LRRC15, INSR, CCND3, NTHL1, TJP2, VMP1, PSMD11, ANXA2, RAC1, GNPDA1, HRG, TUBA1A,
CALM3, MAPK3, CALM2, TRERF1, SSTR2, RNASEH2A, FASLG, TTC19, RND2, AFP, PDGFRB, PRDX3, DLX4, CALM1, MIR183, HSD17B6, LGSN, S100A11, MTUS1, TK1, SRSF1, ATF2, BST2, TAF2, LGALS1,
CDC42, PHB1, ROPN1, CTLA4, GLI1, CAGE1, TFF3, RAD51C, SCARA3, ERCC2, MSH6, CCDC112, CALCR, PITPNM3, MAST2, PPP1CC, SMAD2, NOA1, GALNT13, FMN2, CD9, EIF2AK3, KCNK12, NT5E, FOXO3,
SERPINB3, SDC4, FANCD2, HOXD10, ANKRD42, SLC25A47, TOB1, HSP90AA1, BCAS2, FUT3, GABRP, TAF12, MAEA, SYNJ2BP, ERC1, LRRFIP1, CD2BP2, ATF7, PLIN2, GH2, IRS4, FEZF1, FEZF2, RIN3, IGLV7-43,
PGRMC2, MOGS, SLCO1A2, GALNT15, PSPH, KIF22, MMRN1, PRAMEF10, GGPS1, NFATC1, GEN1, GALNT12, RCC1, MAML1, RPS26, AHSG, DPEP1, PRKD1, OPTN, EGFL7, KRT2, EXOSC8, NBR1, MPRIP, ACP5,
TKT, WNT16, CCN6, MNT, ST3GAL4, PIDD1, RAB3GAP1, C1orf174, FAT2, LGR6, CDH15, HUS1, DIXDC1, MIEN1, FNDC3A, APEX1, PGM1, HEY1, MARK2, PKD1P6, GZMB, PTPN7, AKAP4, THBS3, HLA-DMA,
TXN, PDLIM2, SIPA1, HES5, IGHG2, NOTCH3, RNF43, GPR139, GRN, HSD17B4, GATM, RAD54B, SEMA4F, NOTCH4, PRF1, MYEOV, RREB1, PDLIM7, PHRF1, CLTCL1, DMKN, HSD11B2, USP1, AJUBA, SLC16A6,
PKD1, RHBDF1, CDK17, MAGED2, GRID2IP, GALNT3, MIR148B, APC, EFHD1, PBX1, NOL9, KDM5B, CYP19A1, NUCKS1, CSRP1, GREM1, SLC5A7, CADM4, TSC2, DLL1, H2AX, GSTK1, MPZL2, FANCL, ITIH5,
NDST2, ACP1, TFDP1, SMARCE1, ARHGEF16, GSTZ1, BRIP1, RAD51B, HOOK1, EFS, HSP90B1, RRM2, GABRE, PSCA, KIF4A, ENTPD5, FBLIM1, CCAR2, PLXNA2, PTCH1, MDM4, DACT1, GLDC, PLEKHF1, ZNF410,
ACKR3, RBBP7, HPGDS, TOPBP1, IGLV9-49, PSMC1, MEMO1, HS3ST2, GGCT, ROR1, NRG4, ZBTB7A, TG, WIPI1, DVL3, PPFIA1, MN1, POU4F2, MOCS1, CCNK, GABARAPL1, CDY2A, POLD1, MTHFR, NOP53,
SEMA3E, CCNI, MT1M, BCL9L, CDT1, HELLS, RASGRP3, MMP12, IL4I1, FHOD1, SPAM1, ARL2, UBE2T, CCL16, ACTR2, TXNL1, NCOA3, DUSP6, CD27, GPR148, ANXA8, DLAT, DIAPH1, GUK1, RARRES1,
GUSB, DAAM2, CUL4A, FMNL2, WDR74, IGHV5-51, PTPRC, CACNA1B, BTLA, PSAT1, GRIK2, DVL2, TP73, KIN, COL11A1, ASPN, TERF2, CD1C, FMNL1, TBCA, IRS1, DKK1, CDH17, NACC1, LPO,
RAB1A, DAPK1, PRKCZ, CACYBP, CSNK1E, CETN2, CKAP5, PITX2, S100A9, APEH, FANCA, RUNX3, XRCC6, NANOG, TRPC3, CD8B, AMACR, GMNN, PC, ATP2A3, KRT15, EFNA1, TLX3, ATP6AP1, EN2,
RGMA, SLC39A6, EPHA2, MED1, PRKACB, MYCL, IRX2, DIAPH2, RNF25, COL10A1, ITGAX, SOX2, TRPM8, CLCA2, CTHRC1, CRK, TNKS2, MMP19, CPAP, TARDBP, RET, INVS, POU4F1, SPTBN1, CD207,
SZRD1, REG4, TAGLN2, LTA, DRAM1, KLK10, RAB5A, MAX, NAA10, RPS6KA1, PDP1, MMAB, ANGPTL2, PBX2, NDE1, FFAR4, EHF, ICMT, CHMP1A, MIR197, ESRRG, GFAP, SNX15, TNFAIP6, PSG9,
NRG3, UBQLN2, INSC, LITAF, CELSR2, EFEMP1, ARAF, CLDN18, PAEP, AKAP13, COMT, CDY1B, ANXA11, SERPINH1, ITGAV, HMX2, DLEC1, TRAF6, DAAM1, DAXX, RAD52, SYCN, DLC1, BAD, LIN9,
SGTA, VIPR1, FBXO42, DDR1, TAF1C, FANCI, CSMD1, ISL1, SCGB3A2, TPX2, RTN4R, SFTPD

Gene list: breast carcinoma
Tumors or cancer of the human BREAST.. A carcinoma arising from the breast, most commonly the terminal ductal-lobular unit. It is the most common malignant tumor in females. Risk factors include country of birth, family history, menstrual and reproductive history, fibrocystic disease and epithelial hyperplasia, exogenous estrogens, contraceptive agents, and ionizing radiation. The vast majority of breast carcinomas are adenocarcinomas (ductal or lobular). Breast carcinoma spreads by direct invasion, by the lymphatic route, and by the blood vessel route. The most common site of lymph node involvement is the axilla.|A carcinoma arising from the breast, most commonly the terminal ductal-lobular unit. It is the most common malignant tumor in females. Risk factors include country of birth, family history, menstrual and reproductive history, fibrocystic disease and epithelial hyperplasia, exogenous estrogens, contraceptive agents, and ionizing radiation. The vast majority of breast carcinomas are adenocarcinomas (ductal or lobular). Breast carcinoma spreads by direct invasion, by the lymphatic route, and by the blood vessel route. The most common site of lymph node involvement is the axilla.|A carcinoma that derives_from breast tissue.|Cancer of the human MAMMARY GLAND.|Tumor or cancer of the human MAMMARY GLAND.|A carcinoma that originates from breast tissue. (Experimental Factor Ontology, EFO_0000305)
